mucin granule
Danio rerio, Gene Ontology annotations

A secretory granule that contains mucin.

Identifier: GO:0098594
Parent terms: is a secretory granule
Aspect: cellular component
Evidence codes: IBA biological aspect of ancestor

Genes annotated directly (1):
- si:ch73-234b20.5 (si:ch73-234b20.5): is active in, IBA
